dystonia 24
Homo sapiens, Rat Genome Database disease ontology annotations

A focal dystonia that is characterized by focal dystonia affecting the neck, laryngeal muscles, and muscles of the upper limbs, and has material basis in autosomal dominant inheritance of heterozygous mutation in the anoctamin 3 (ANO3) gene on chromosome 11p14.

Identifier: DOID:0090052
Synonyms: ANO3-RELATED DISORDER; DYT24
Parent terms: is a autosomal dominant disease; is a focal dystonia
Evidence codes: IAGP association of genotype and phenotype

Genes annotated directly (1):
- ANO3 (anoctamin 3): IAGP from ClinVar; IAGP from OMIM; IAGP from ClinVar PMID:23200863; 4 more
